Organism: Homo sapiens
Source: Harmonizome dataset NURSA Protein Complexes
Set type: protein complex
Association: protein-protein complex associations by identification of protein in complex recovered using IP-MS
Measurement: protein complex by immuno-precipitation followed by mass spectrometry

Genes (258):
DCTN3, MAD1L1, MSANTD2, CCT8, DNM3, HLTF, CCT7, TRIM28, ARFGAP2, DDX46, DSP, HDAC2, RFC5, MAGED2, NOP56, ZSCAN31, GTSE1, RFC2, MNT, GPN1, PABPC4, FOXK1, RALGPS1, OCRL, CUL4A,
CLASP2, NOLC1, NPM1, FRYL, XPO1, TOP2A, GTF3C1, SENP6, ZMYM5, DDX6, MTA2, HNRNPK, ACTG1, COIL, SNRPN, KIF2C, RFC3, GTF2I, TUBB7P, TARDBP, WDR5, PTBP1, SKA1, DDB1, GTF3C3,
PLOD3, POLR2E, HNRNPR, PITPNM1, CCT2, SAP30, MSH2, H4C1, VEZF1, SRSF7, SMC4, HELLS, RPA2, TOPBP1, TUBB2A, POLR1E, DCTN6, PWP2, DCTN5, CSE1L, NLRP10, MTSS2, TCOF1, U2AF2, SEPTIN9,
POLR2H, SP1, LMNA, DCTN4, RFC4, DDX5, DHX15, CDAN1, RB1CC1, DDX39A, PRDX1, U2SURP, TOP2B, MKI67, RAVER1, TXN, PRPF40A, MAP3K6, STAT3, ZNF768, FIP1L1, CCT4, ECT2, DNAJA4, ACTR1B,
TUBB4B, ASF1A, BAIAP2L2, PUF60, MELK, TBL3, PRPF8, U2AF1, PCBP2, RAB33B, ULK1, HSPA5, PARP1, NUMA1, MATR3, EIF4A1, DCD, EEF1A1, SFPQ, RBM25, LOC643355, RBBP4, POLR2B, ING1, UNC80,
RANGAP1, HSPA2, KPNA2, PSMD2, ACTG2, KPNA1, HOMER3, TRIP13, HNRNPH1, SKA3, TPR, BRMS1, CAPZA1, RPS4Y1, DDX17, HSPA8, CCAR2, PFKP, PHF8, UBTF, DDX21, TRIM21, CHTF18, ELOB, PCBP3,
GATAD2B, EIF4A3, HNRNPU, DNAH1, SMDT1, DDX47, DDX3Y, RUVBL2, POLR2A, KIF23, PCYT1A, DCTN1, HSPB1, CTNND1, DDX52, RBBP7, SUDS3, CDIN1, TUBA1C, HSPA1B, POLDIP3, CCNK, ARFGAP3, TUBA3E, UBA52,
EEA1, DDX3X, PRPF19, LAS1L, SNRPA1, HDAC1, BBX, KHDRBS1, RFC1, HSPA6, GTF3C2, API5, CAPZB, ACTR10, ARID4A, TSC2, KPNB1, HSP90AA1, RPA1, HSP90AB1, EXOSC10, WTAP, CBX8, ARID4B, RBM39,
HSPA1L, RAD51, SINHCAF, TBC1D7, SRP68, SAP130, DCTN2, HNRNPM, TUBB6, EIF4A2, SF3A1, SKA2, PTPN18, SYNCRIP, EPPK1, POLR1B, EEF1A2, POLR1G, COPZ1, POLR1A, FOXK2, TOP1, DNM2, ACTR1A, TSC1,
RACGAP1, RUVBL1, WRNIP1, SMARCA4, DTL, RPS8, CDC5L, ZNF687, SIN3A, ZHX2, TUBB, SYMPK, IBA57, OXSR1, WDR36, PRPF6, RANBP6, POLR1C, CCDC152, KIF22, KIFC1, CPSF6, LDB2, ACTL6A, RIF1,
SHCBP1, XRCC6, FUBP1, IQGAP1, PCBP1, HCFC1, PSMA5, SRRM2

Gene list: BL2730 (SIN3A)
